Organism: Xenopus laevis
Source: Alliance of Genome Resources disease annotations
Evidence codes: IEA electronic annotation

Associated genes (18):
- ncam1.L (neural cell adhesion molecule 1 L homeolog): marker via orthology, IEA based on NCAM1 (Hsa)
- adm.S (adrenomedullin S homeolog): marker via orthology, IEA based on ADM (Hsa)
- ins.S (insulin S homeolog): implicated via orthology, IEA based on INS (Hsa)
- cux1.S (cut like homeobox 1 S homeolog): marker via orthology, IEA based on CUX1 (Hsa)
- cux1.L (cut like homeobox 1 L homeolog): marker via orthology, IEA based on CUX1 (Hsa)
- slc2a2.S (solute carrier family 2 member 2 S homeolog): marker via orthology, IEA based on SLC2A2 (Hsa)
- ins.L (insulin L homeolog): implicated via orthology, IEA based on INS (Hsa)
- tgfb1.S (transforming growth factor beta 1 S homeolog): marker via orthology, IEA based on TGFB1 (Hsa)
- tgfa.S (transforming growth factor alpha S homeolog): marker via orthology, IEA based on TGFA (Hsa)
- btc.L (betacellulin L homeolog): marker via orthology, IEA based on BTC (Hsa)
- cxcl12.L (C-X-C motif chemokine ligand 12 L homeolog): marker via orthology, IEA based on CXCL12 (Hsa)
- btc.S (betacellulin S homeolog): marker via orthology, IEA based on BTC (Hsa)
- tgfa.L (transforming growth factor alpha L homeolog): marker via orthology, IEA based on TGFA (Hsa)
- adm.L (adrenomedullin L homeolog): marker via orthology, IEA based on ADM (Hsa)
- tgfb1.L (transforming growth factor beta 1 L homeolog): marker via orthology, IEA based on TGFB1 (Hsa)
- cxcl12.S (C-X-C motif chemokine ligand 12 S homeolog): marker via orthology, IEA based on CXCL12 (Hsa)
- slc2a2.L (solute carrier family 2 member 2 L homeolog): marker via orthology, IEA based on SLC2A2 (Hsa)
- ncam1.S (neural cell adhesion molecule 1 S homeolog): marker via orthology, IEA based on NCAM1 (Hsa)

Disease: insulinoma
A pancreatic cystadenoma that is characterized by the overproduction of insulin.
Identifier: DOID:3892
Synonyms: beta-cell adenoma; beta-cell adenomas; beta-cell tumor; insulinomas; insulinoma tumor suppressor gene locus; insulin-producing tumor of islet cells
Parent terms: is a pancreatic cystadenoma; is a Islet Cell Adenoma
